Gene list: TG(18:0/20:3n6/22:4(7Z,10Z,13Z,16Z))
Species: Homo sapiens
Database: Harmonizome dataset HMDB Metabolites of Enzymes
Link: http://www.hmdb.ca/metabolites/HMDB45172
Set type: metabolite
Association: protein-metabolite associations by manual literature curation
Measurement: association by literature curation

Genes (34):
LIPE, APOC3, MOGAT3, MOGAT1, DGAT1, DGAT2, MOGAT2, MGLL, PNLIP, APOB, CES1, CETP, CPT2, MTTP, PNPLA4, CEL, P4HB, PLB1, APOA4, LIPF, PNLIPRP1, PNLIPRP2, PNPLA3, APOA5, CD36,
SLC27A1, APOE, CPT1A, LIPA, APOA1, LIPC, LIPG, CPT1B, LPL
